Organism: Homo sapiens
Source: miEAA, miRWalk GO mature

microRNAs (4):
- hsa-miR-16-5p
- hsa-miR-196a-5p
- hsa-miR-122-5p
- hsa-miR-378a-3p

microRNA set: GO0097104 postsynaptic membrane assembly
